# ubiquitin protein ligase binding

Organism: Arabidopsis thaliana
Source: Gene Ontology annotations
Aspect: molecular function
Evidence codes: IBA biological aspect of ancestor; IDA direct assay; IEA electronic annotation; IPI physical interaction

Binding to a ubiquitin protein ligase enzyme, any of the E3 proteins.

Genes annotated directly (20):
- AAO3 (abscisic aldehyde oxidase 3): enables, IPI with SAUL1 PMID:19309463
- AT1G02330 (integrator complex subunit-like protein): enables, IPI with COP1 PMID:26714275
- AT1G03290 (ELKS/Rab6-interacting/CAST family protein): enables, IDA PMID:41330383
- AT3G44160 (Outer membrane OMP85 family protein): enables, IPI with DAL1 PMID:30792274
- AT4G02880 (ELKS/Rab6-interacting/CAST family protein): enables, IDA PMID:41330383
- AT4G08455 (BTB/POZ domain-containing protein): enables, IBA
- AT4G27300 (S-locus lectin protein kinase family protein): enables, IPI with PUB14 PMID:18552232; IPI with PUB13 PMID:18552232; IPI with PUB9 PMID:18552232
- ATL63 (TOXICOS EN LEVADURA 63): enables, IDA PMID:25704231
- CMT3 (chromomethylase 3): enables, IPI with AT1G09060 PMID:26798133
- DET1 (light-mediated development protein 1 / deetiolated1 (DET1)): enables, IBA
- HSP70 (heat shock protein 70): enables, IPI with CHIP PMID:20028838
- PIP2A (plasma membrane intrinsic protein 2A): enables, IPI with UniProtKB:Q6R567 PMID:19234086
- RK1 (receptor kinase 1): enables, IPI with PUB14 PMID:18552232; IPI with PUB38 PMID:18552232; IPI with PUB13 PMID:18552232; IPI with PUB9 PMID:18552232; 1 more
- RK2 (receptor kinase 2): enables, IPI with PUB14 PMID:18552232; IPI with PUB38 PMID:18552232; IPI with PUB13 PMID:18552232; IPI with PUB9 PMID:18552232; 1 more
- RK3 (receptor kinase 3): enables, IPI with PUB14 PMID:18552232; IPI with PUB38 PMID:18552232; IPI with PUB13 PMID:18552232; IPI with PUB9 PMID:18552232; 1 more
- SD1-13 (S-domain-1 13): enables, IPI with PUB14 PMID:18552232; IPI with PUB13 PMID:18552232; IPI with PUB9 PMID:18552232; IEA
- SD1-29 (S-domain-1 29): enables, IPI with PUB14 PMID:18552232; IPI with PUB45 PMID:18552232; IPI with PUB38 PMID:18552232; IPI with SAUL1 PMID:18552232; 3 more
- SD2-5 (S-domain-2 5): enables, IPI with PUB14 PMID:18552232; IPI with PUB13 PMID:18552232; IPI with PUB9 PMID:18552232; IEA
- SGS3 (XS domain-containing protein / XS zinc finger domain-containing protein-like protein): enables, IPI with AT3G47020 PMID:30778176
- UBC10 (ubiquitin-conjugating enzyme 10): enables, IPI with BB PMID:16461280; IPI with AT1G09060 PMID:26979329

Genes annotated directly: enables, IEA; IBA (6):
CUL2, CUL3B, CUL4, AT1G43140, CUL1, CUL3

Genes annotated directly: enables, IEA (21):
- AT4G12100 (Cullin family protein)
- AT1G61400 (S-locus lectin protein kinase family protein)
- AT1G61500 (S-locus lectin protein kinase family protein)
- AT5G35370 (S-locus lectin protein kinase family protein)
- AT4G27290 (S-locus lectin protein kinase family protein)
- AT1G59790 (Cullin family protein)
- AT2G03510 (SPFH/Band 7/PHB domain-containing membrane-associated protein family)
- AT1G61610 (S-locus lectin protein kinase family protein)
- AT5G24080 (Protein kinase superfamily protein)
- AT1G30070 (SGS domain-containing protein)
- RLK1 (receptor-like protein kinase 1)
- RLK4 (receptor-like protein kinase 4)
- AT1G61460 (G-type lectin S-receptor-like Serine/Threonine-kinase)
- AT1G61360 (S-locus lectin protein kinase family protein)
- AT1G59800 (Cullin family protein)
- AT1G61440 (S-locus lectin protein kinase family protein)
- AT2G19130 (S-locus lectin protein kinase family protein)
- AT1G61490 (S-locus lectin protein kinase family protein)
- AT1G34300 (lectin protein kinase family protein)
- AT1G61480 (S-locus lectin protein kinase family protein)
- AT3G46910 (Cullin family protein)

Identifier: GO:0031625
Synonyms: ubiquitin ligase binding
Parent terms: is a ubiquitin-like protein ligase binding
